Gene list: SNU387
Species: Homo sapiens
Database: Harmonizome dataset DepMap CRISPR Gene Dependency
Link: https://depmap.org/portal/cell_line/ACH-000478
Set type: cell line
Association: gene-cell line associations by sensitivity of cell line to gene knockdown
Measurement: relative cell proliferation

Genes (558):
PITX2 ALDH3B2 TMEM39A TNFSF10 TMPPE TMEM51 LARP4B SYTL3 CHIC2 WDFY1 SPATA2 CFAP46 N4BP1 KDELR2 SYT12 SEMA6D TENT5A BCL3 TSPAN13 TANK VGLL4 ABHD17B OR5J2 EDEM1 RAD23B
OR52I1 ADIPOQ NOD2 ZCWPW2 PDE7B RNF19A PRDM15 SRGAP1 UBTD1 TMEM100 NEURL2 GRAMD1B DMTF1 KIAA1549 KLK9 SERINC5 TRH MSR1 HMOX1 SGO2 TRPM8 GARNL3 SNX20 LAMA5 BAZ2A
EXD2 ZNF286A CD248 RSF1 COL20A1 TIAL1 TCF25 YIPF2 EIF5A2 SLC39A4 NR3C2 PANX2 PRR23A ORM2 TRIM65 RPGRIP1L ATG4B ATG16L1 SAMD10 ATG3 MAST2 GON7 KDELR1 ACSM2A IGSF21
MT1A ISG20 LPAR6 JMJD4 OR1E1 AP5M1 SEC23A SIKE1 SP140L CTNNAL1 S1PR5 ATG12 EID3 GH2 ATAD3C AFF4 NCR1 RGS17 TAP2 WNT11 OR13D1 SEPTIN4 RIMS4 PLEKHA4 SH2D4A
SEC24D EBI3 MUC1 PBRM1 LRRC45 KLK3 CD44 CHAMP1 TMEM234 ZMYND19 PITPNM1 SPINK13 NPTX2 COL2A1 INPP5F PIAS3 HCFC2 LIM2 PIGC FPR2 LILRB3 CARNS1 HACL1 MYPOP NFKB2
MT1F ZNF213 HSD17B14 CASP1 ARSB LRG1 TMEM94 ZIC4 ELL2 SH3RF2 LRRC40 IFT54 ATG14 DEPDC1 POTEC MTF1 FBXL2 GALNT13 TNFAIP3 ITGAE TNFRSF1A CSNK2A1 DRC9 THBS1 ZNF280C
C8orf48 HOXC13 P4HB EFCAB3 CES5A SYN3 HERC2 COL4A2 MT1G OR10J1 ZNF404 LARP4 RAP1GAP2 DEFB134 MAFG NLGN4X ZBTB26 C2 TUBB6 SMAD3 TRMO RIN1 UGT1A10 RAB32 LRRC56
NKD1 CPN1 B3GNT9 SCRN2 AMMECR1 IFNA10 TEX38 OGFOD1 RNFT1 BIVM STEAP4 FBXO7 HLTF HSD17B8 MTFR1 ZNF174 OR10W1 HMGXB4 NCOA5 FSCN2 EHF DNAJC15 OSTM1 SACK1A IL6
PABPC4 NT5DC3 PUM1 EMC10 IL17RC TMBIM1 USP40 RASL10A NTN3 TRIM2 SYNGR2 TTC9B FGFR1 ABCC5 SPATS2L ARVCF CEP95 TSTD2 GALR2 LPL UGT1A7 SAPCD2 LTN1 PIGU PSMF1
CTDSPL2 STK40 SGMS2 PRND ECPAS MGST2 ACSS2 ZNF142 RASAL3 ZNF770 SCYL2 MEIOB CCNDBP1 ZNF629 CEMIP PRKAR1A CREB3L4 UBE2G2 AKAP8L CYTH1 SAMD7 SLC39A2 IFNL3 NICN1 TAPBPL
NEMF PRSS37 MBNL2 SAP30L CCDC6 IRS1 CARMIL1 PI15 GP9 ZNF106 OR1N1 RBM47 BTBD2 ATP13A4 RPS6KA3 UBP1 MFHAS1 DET1 ATG9A TAPBP FURIN TNKS CLDN5 MYO1A SANBR
MT1M UBE2F FAM20A SIDT2 OR5B17 CTAGE1 PIGO HSP90AB1 PRKCA OR6C4 FKBP3 C3orf62 ALS2 ENDOU USP17L13 OR2L5 MTARC1 CYLD GMEB2 PIGQ CHAD VPS4B LCE3E FKTN RTN4R
DNAJB11 SPATC1 PPM1A DUSP10 MICA CFAP210 PYGO2 METTL2B CBLL1 HSPA4 ALG12 GPAA1 CPT1C NPB PARD3B MARCHF6 MNT CNIH4 PCP2 DUS1L GIPR LARP7 ABHD4 FBXO42 KCNMB1
OSR2 MUSK MAVS ABCC3 PSD3 C1orf210 GRIN1 PGRMC2 TMEM144 EIF4A2 GPR12 RUNX2 DOCK5 TCF24 CBFB UNC93A RTP4 TINAGL1 TEAD3 BCL6 SEMG1 DDX19A SMAD4 MYO18B ZNF707
FLYWCH2 NR6A1 UTP14C P2RY12 KL PIGN NDRG4 ZSCAN30 DNAJA2 CALCA AKR7A3 FBXW4 ZDHHC16 FASLG CHST10 LDB1 FADS6 OGFOD3 MT1X CLDN8 ZNF543 SERPINH1 FAM3C MORC4 TAS2R3
ARHGAP10 YTHDF1 IMPDH1 MEFV LAMC3 COP1 MYLK4 RNASE8 NAT8 DENND4B SYNJ2BP COX7A1 GGA2 RTP2 CDHR4 DHCR7 CDIP1 TRIM59 MATN1 VAC14 STUB1 CCER2 ASIC5 AFAP1 CCNT2
MT1B MAST1 GMCL1 PRAME CSNK1D SERTAD4 PPM1E C1orf122 FGFR1OP2 DNAJC3 BMPR2 MFAP3 RANBP9 KPNA4 RREB1 MTPN CSNK2A2 THUMPD3 MIB1 TPP1 GIT2 OR6Y1 HS3ST5 MGRN1 OR5I1
PARK7 RNF121 EPHB4 FGA OR6C74 CLEC12B OR5P3 CHRNE CAPN15 SLTM SDR9C7 EEF1E1 DECR1 CCDC134 MANBA ORM1 SORD RALGAPA1 ZFP36L1 MAGEB3 SHC4 CFAP57 GPR4 ZNRF2 LY6G5C
HCK COL11A2 OR2L3 PRRT3 ERGIC3 KDR GPC1 TRAFD1 ALPL NPAS3 CYP1B1 ERCC5 ZNF83 ELF3 TRIM62 RNF182 EXT1 MVB12A TRARG1 RAB5A HEATR6 OSBPL3 SNRPA UHRF2 TMEM60
RASSF8 PGAP2 ACCSL C18orf63 NPY2R PLG OR8H1 SEC62 UCP1 FGD5 PGR DNAJC28 CCL27 CENPX UNKL RB1CC1 TRIO STK10 IGF1R PLCD4 EVPL CCDC159 SSR2 MDFIC EPCAM
TBC1D10C NOS3 LAMA2 TMC8 RAB6B WBP1L NBEA EXTL3 IGIP JMJD6 PPIP5K1 DERL2 ZNG1A LHFPL4 ANO9 ZRANB1 SLC11A1 RALGPS2 ERP44 SLURP2 C17orf67 GPD1L TIMP4 MBD6 SAR1A
STARD10 GLCCI1 CREB3L1 H2BC18 OR2A25 TIPARP GJA1 ATG101 SIGLEC7 CALB1 GPR84 FAHD1 PDE6G NPNT CPSF7 DNER STUM PLOD2 PRTFDC1 C5orf63 C19orf67 NSUN6 TULP4 OR2M3 CCDC170
WASF1 CD2BP2 IRF3 ZNF398 GPR37 MT2A SEL1L CLPSL1
